vascular endothelial growth factor receptor activity (GO:0005021)
Rattus norvegicus, miEAA, GO Annotations indirect mature

microRNAs (1):
rno-miR-34a-3p
